Organism: Mus musculus
Source: TFLink, small-scale evidence

Targets (1):
- Epb42 (erythrocyte membrane protein band 4.2): chromatin immunoprecipitation assay, inferred by curator [GTRD, TRRUST]; PMID 19799863, 29087512, 27924024

Transcription factor: Cbfa2t3 (CBFA2/RUNX1 translocation partner 3)
